Organism: Caenorhabditis elegans
Source: WormEnrichr library Anatomy AutoRIF
Set type: genes linked to the term through PubMed papers that mention both

Genes (214):
aak-2 abts-1 acr-12 acr-16 acr-2 acr-23 acr-8 aex-2 aex-4 aex-5 age-1 alp-1 atn-1 bli-3 C25G6.3 cam-1 cdh-3 cdka-1 ced-10 ced-7 ceh-34 cfz-2 clhm-1 col-99 cpna-1
ctn-1 cwn-1 cyk-1 cytb-5.1 cytb-5.2 D2023.1 daf-12 daf-16 daf-2 dbl-1 dbn-1 deb-1 dim-1 dma-1 dop-4 dpy-18 drp-1 dyb-1 dys-1 efn-4 egl-15 egl-19 egl-43 egl-5 epi-1
exc-4 exl-1 eya-1 F46C5.9 F58B4.2 fbl-1 fhod-1 fos-1 fozi-1 frg-1 gcn-2 gon-2 gstk-2 gtl-1 him-4 hmp-2 hsp-12.3 hsp-16.2 ina-1 inx-1 inx-10 inx-11 inx-16 inx-18 itr-1
jnk-1 K07C5.2 kcc-2 ketn-1 kin-32 lag-1 lbp-8 let-2 let-502 let-721 lev-1 lev-11 lev-8 lgc-55 lig-4 lim-8 lim-9 lin-17 lin-39 lin-44 lmp-1 mab-20 mab-5 mak-1 max-2
mec-10 mec-4 mel-11 mep-1 mig-10 mig-17 mlc-4 mnp-1 mnr-1 myo-3 nas-21 nas-39 nas-5 nas-6 nas-7 ncs-4 ncs-5 ncs-7 nfya-1 nfyb-1 nfyc-1 nhx-2 nkcc-1 nlp-10 nlp-23
nlp-24 nlp-3 nlp-4 nrf-5 osr-1 pash-1 pat-10 pat-3 pat-6 pat-9 pbo-4 pdf-1 pdfr-1 pfn-3 pkn-1 plx-1 plx-2 pop-1 pxl-1 pxn-1 pxn-2 pyp-1 rab-7 rde-4 rho-1
ric-3 rig-3 rnf-5 rpb-7 rsef-1 sax-3 sax-7 scpl-1 sek-1 ser-2 shk-1 shl-1 sid-1 sid-2 sid-3 sid-5 sir-2.1 slo-1 slo-2 sod-1 sod-3 spon-1 stl-1 sup-12 tbx-2
ten-1 tln-1 tni-3 trxr-1 trxr-2 ttr-52 ubc-22 unc-1 unc-129 unc-130 unc-15 unc-22 unc-23 unc-25 unc-27 unc-29 unc-38 unc-43 unc-49 unc-53 unc-54 unc-6 unc-60 unc-63 unc-68
unc-73 unc-78 unc-8 unc-84 unc-87 unc-9 unc-94 unc-95 unc-96 vab-1 vab-2 vit-6 zmp-1 zyx-1

Set: body wall
